Organism: Homo sapiens
Source: Harmonizome dataset Pathway Commons Protein-Protein Interactions
Set type: interacting protein
Association: protein-protein associations from low-throughput or high-throughput protein-protein interaction data
Measurement: association by data aggregation

Genes (5):
- AP1M1 (adaptor related protein complex 1 subunit mu 1)
- CREBBP (CREB binding lysine acetyltransferase)
- EP300 (EP300 lysine acetyltransferase)
- HNF4A (hepatocyte nuclear factor 4 alpha)
- MT1G (metallothionein 1G)

Gene set: MTF1
metal-regulatory transcription factor 1. This gene encodes a transcription factor that induces expression of metallothioneins and other genes involved in metal homeostasis in response to heavy metals such as cadmium, zinc, copper, and silver. The protein is a nucleocytoplasmic shuttling protein that accumulates in the nucleus upon heavy metal exposure and binds to promoters containing a metal-responsive element (MRE). [provided by RefSeq, Jul 2008] (NCBI Entrez Gene Database, 4520)
Link: http://www.ncbi.nlm.nih.gov/gene/4520
